Organism: Danio rerio
Source: Gene Ontology annotations
Aspect: biological process
Evidence codes: IMP mutant phenotype

Genes annotated directly (4):
- ift74 (intraflagellar transport 74): acts upstream of or within, IMP PMID:27486776
- sim1a (SIM bHLH transcription factor 1a): acts upstream of or within, IMP PMID:25542995
- ocrl (OCRL inositol polyphosphate-5-phosphatase): acts upstream of or within, IMP PMID:31676724
- osr1 (odd-skipped related transcription factor 1): acts upstream of or within, IMP PMID:24722440 | involved in, IMP PMID:18787069

GO term: pronephric proximal tubule development
The progression of the pronephric proximal tubule over time, from its formation to the mature structure. A pronephric nephron tubule is an epithelial tube that is part of the pronephros.
Identifier: GO:0035776
Parent terms: is a pronephric nephron tubule development; is a proximal tubule development
